RPL3 (Homo sapiens): relations recorded in curated interaction databases (part 1 of 2)

RPL3 interacts with AAR2 (BioGRID) [PMID 28515276]; AATF (BioGRID) [PMID 33961781]; ABT1 (BioGRID) [PMID 33961781]; ACE2 (BioGRID) [PMID 36057605]; ACTC1 (BioGRID) [PMID 30890647]; ACTR6 (IntAct) [PMID 17353931]; ADAR (BioGRID) [PMID 32433965]; ADARB1 (BioGRID) [PMID 32433965, 33961781]; AGO2 (IntAct) [PMID 17932509]; AGR2 (BioGRID) [PMID 30575818]; AHNAK2 (IntAct/BioGRID) [PMID 30021884]; ANKRD55 (BioGRID) [PMID 31620119]; ANLN (BioGRID) [PMID 31586073]; ANOS1 (BioGRID) [PMID 33961781]; APEX1 (BioGRID) [PMID 28986522]; API5 (BioGRID) [PMID 27684187]; APOBEC3B (BioGRID) [PMID 34004371]; AR (BioGRID) [PMID 32814769]; ARF1 (BioGRID) [PMID 35844135]; ARIH2 (BioGRID) [PMID 31253590]; ARL10 (BioGRID) [PMID 35844135]; ARL4D (BioGRID) [PMID 35844135]; ARRB1 (IntAct/BioGRID) [PMID 17620599]; ARRB2 (IntAct/BioGRID) [PMID 17620599]; ATG13 (BioGRID) [PMID 35271311].
RPL3 interacts with ATG16L1 (BioGRID) [PMID 37689310]; ATG4B (BioGRID) [PMID 35271311]; ATG5 (IntAct) [PMID 17353931]; ATOH1 (BioGRID) [PMID 27542412]; AURKAIP1 (IntAct/BioGRID) [PMID 29568061]; AURKB (BioGRID) [PMID 31586073]; BAG1 (BioGRID) [PMID 34428256]; BAG5 (BioGRID) [PMID 32850835]; BAP1 (BioGRID) [PMID 35446349]; BCAR3 (IntAct) [PMID 17353931]; BHLHA15 (IntAct/BioGRID) [PMID 28514442]; BIRC3 (BioGRID) [PMID 30948266]; BMP4 (BioGRID) [PMID 27684187]; BMPR1B (BIND) [PMID 15761153]; BMS1 (BioGRID) [PMID 33961781]; BOP1 (BioGRID) [PMID 33961781]; BRCA1 (BioGRID) [PMID 25184681, 26831064]; BRD4 (BioGRID) [PMID 30554943, 31239290]; BRD7 (BioGRID) [PMID 30940648, 33961781]; BRIX1 (BioGRID) [PMID 33961781]; BTF3 (BioGRID) [PMID 33644029]; BTRC (BioGRID) [PMID 36199071]; BUD13 (BioGRID) [PMID 33961781]; C11orf52 (BioGRID) [PMID 34079125]; C7orf50 (BioGRID) [PMID 33961781].
RPL3 interacts with C8orf33 (BioGRID) [PMID 33961781]; CAND1 (IntAct/BioGRID) [PMID 21145461]; CAPRIN1 (BioGRID) [PMID 35271311]; CAPZB (BioGRID) [PMID 35271311]; CBX6 (BioGRID) [PMID 33961781]; CCDC137 (BioGRID) [PMID 33961781]; CCDC140 (BioGRID) [PMID 33961781]; CCDC59 (BioGRID) [PMID 33961781]; CCDC8 (BioGRID) [PMID 24711643]; CCNF (BioGRID) [PMID 33729478, 36114006]; CDC42BPB (IntAct/BioGRID) [PMID 17353931]; CDC5L (BioGRID) [PMID 33961781]; CDH2 (BioGRID) [PMID 22939629]; CDK2 (BioGRID) [PMID 21319273]; CDKN2AIP (BioGRID) [PMID 33961781]; CDKN2AIPNL (BioGRID) [PMID 33961781]; CEBPZ (BioGRID) [PMID 33961781]; CENPC (BioGRID) [PMID 33961781]; CENPH (BioGRID) [PMID 33961781]; CENPN (BioGRID) [PMID 33961781]; CENPQ (BioGRID) [PMID 33961781]; CEP250 (BioGRID) [PMID 23443559]; CFTR (IntAct/BioGRID) [PMID 26618866, 29924966]; CHD3 (BioGRID) [PMID 28977666]; CHD4 (BioGRID) [PMID 28977666].
RPL3 interacts with CHERP (BioGRID) [PMID 33961781]; CHMP4B (BioGRID) [PMID 31586073]; CHMP4C (BioGRID) [PMID 31586073]; CIT (BioGRID) [PMID 31586073]; CMTR1 (BioGRID) [PMID 30320910]; CNBP (IntAct/BioGRID) [PMID 17353931, 28514442]; COIL (BioGRID) [PMID 34079125]; COP1 (BioGRID) [PMID 37689310]; COPE (BioGRID) [PMID 27684187]; COPS5 (IntAct/BioGRID) [PMID 21145461]; CPNE4 (IntAct/BioGRID) [PMID 28514442]; CREBBP (BioGRID) [PMID 28680062]; CSNK1A1 (BioGRID) [PMID 27684187]; CTBP1 (IntAct) [PMID 31041561]; CTCF (BioGRID) [PMID 33961781, 35271311]; CTNNB1 (BioGRID) [PMID 27684187]; CUL1 (IntAct/BioGRID) [PMID 21145461]; CUL2 (IntAct/BioGRID) [PMID 21145461]; CUL3 (IntAct/BioGRID) [PMID 21145461, 35563538]; CUL4B (IntAct/BioGRID) [PMID 21145461]; CUL5 (IntAct/BioGRID) [PMID 21145461]; CUL7 (BioGRID) [PMID 24711643]; CYLD (BioGRID) [PMID 27591049]; DARS1 (BioGRID) [PMID 22863883]; DCAF1 (BioGRID) [PMID 33961781].
RPL3 interacts with DCAF4 (BioGRID) [PMID 37689310]; DCPS (BioGRID) [PMID 29478914]; DCUN1D5 (IntAct/BioGRID) [PMID 30021884]; DDRGK1 (BioGRID) [PMID 32807901]; DDX10 (BioGRID) [PMID 33961781]; DDX18 (BioGRID) [PMID 33961781]; DDX21 (BioGRID) [PMID 33961781]; DDX24 (BioGRID) [PMID 33961781]; DDX27 (BioGRID) [PMID 33961781]; DDX31 (BioGRID) [PMID 33961781]; DDX50 (BioGRID) [PMID 33961781]; DDX51 (BioGRID) [PMID 33961781]; DDX54 (BioGRID) [PMID 33961781]; DDX55 (BioGRID) [PMID 33961781]; DDX56 (BioGRID) [PMID 33961781]; DDX6 (IntAct/BioGRID) [PMID 26184334, 35271311]; DGCR8 (BioGRID) [PMID 33961781]; DHFR2 (BioGRID) [PMID 34079125]; DHX30 (BioGRID) [PMID 33961781]; DHX57 (BioGRID) [PMID 33961781]; DHX8 (BioGRID) [PMID 33961781]; DICER1 (BioGRID) [PMID 33961781]; DIMT1 (BioGRID) [PMID 27684187, 33961781]; DKC1 (BioGRID) [PMID 33961781]; DNAJC1 (BioGRID) [PMID 33957083].
RPL3 interacts with DNAJC15 (BioGRID) [PMID 33957083]; DNAJC16 (BioGRID) [PMID 33957083]; DNAJC2 (BioGRID) [PMID 33957083, 35271311]; DNAJC25 (BioGRID) [PMID 33957083]; DNTTIP2 (BioGRID) [PMID 33961781]; DOT1L (BioGRID) [PMID 35850772]; DRG1 (BioGRID) [PMID 35271311]; DUX4 (IntAct/BioGRID) [PMID 26816005]; E4F1 (BioGRID) [PMID 33961781]; EBNA1BP2 (IntAct/BioGRID) [PMID 26186194, 28514442, 33961781]; ECT2 (BioGRID) [PMID 31586073]; EED (BioGRID) [PMID 24457600]; EEF1A1 (BioGRID) [PMID 26344197]; EFTUD2 (BioGRID) [PMID 28515276]; EGFR (BioGRID) [PMID 28065597]; EIF1B (IntAct) [PMID 17353931]; EIF2S3 (BioGRID) [PMID 35271311]; EIF3E (IntAct/BioGRID) [PMID 26496610]; EIF4A3 (IntAct/BioGRID) [PMID 23084401]; EIF6 (IntAct/BioGRID) [PMID 17353931, 26344197]; ELOVL5 (BioGRID) [PMID 34079125]; EMC9 (BioGRID) [PMID 35271311]; ENY2 (BioGRID) [PMID 35271311]; EPB41L4B (BioGRID) [PMID 33961781]; EPB41L5 (BioGRID) [PMID 33961781].
RPL3 interacts with ESR1 (IntAct/BioGRID) [PMID 21182205]; EXOSC8 (BioGRID) [PMID 34133714]; EZH2 (BioGRID) [PMID 36517590]; FAM111A (BioGRID) [PMID 33961781]; FAM90A1 (IntAct) [PMID 35016035]; FANCD2 (BioGRID) [PMID 31180492]; FAU (IntAct) [PMID 25901680, 29143818]; FBL (IntAct/BioGRID) [PMID 29568061]; FBP1 (BioGRID) [PMID 32041737]; FBXO42 (BioGRID) [PMID 36129980]; FBXW7 (BioGRID) [PMID 33658012]; FGF11 (BioGRID) [PMID 28027390]; FGF13 (BioGRID) [PMID 33961781]; FGFBP1 (BioGRID) [PMID 33961781]; FN1 (BioGRID) [PMID 19738201]; FOLR1 (BioGRID) [PMID 34185411]; FOXA1 (BioGRID) [PMID 30572598]; FTSJ3 (BioGRID) [PMID 33961781]; FUS (IntAct) [PMID 27460707]; G3BP1 (BioGRID) [PMID 35271311]; G3BP2 (BioGRID) [PMID 35271311]; GABARAP (IntAct) [PMID 20562859]; GABARAPL1 (IntAct) [PMID 20562859]; GABARAPL2 (IntAct) [PMID 20562859]; GAPDH (IntAct) [PMID 27184079].
RPL3 interacts with GAR1 (BioGRID) [PMID 33961781]; GLE1 (BioGRID) [PMID 33961781]; GLI4 (BioGRID) [PMID 33961781]; GLYR1 (BioGRID) [PMID 33961781]; GNB2 (BioGRID) [PMID 37689310]; GNL2 (BioGRID) [PMID 33961781]; GPATCH4 (BioGRID) [PMID 33961781]; GRB2 (IntAct) [PMID 12577067]; GRK5 (BioGRID) [PMID 22952844]; GRSF1 (BioGRID) [PMID 32877691]; GRWD1 (BioGRID) [PMID 29991511, 33961781, 37689310]; GSPT1 (BioGRID) [PMID 35271311]; GTF3C2 (BioGRID) [PMID 33961781]; GTPBP10 (BioGRID) [PMID 33961781]; GTPBP4 (BioGRID) [PMID 33961781]; GZF1 (BioGRID) [PMID 33961781]; H1-1 (BioGRID) [PMID 33961781]; H1-2 (BioGRID) [PMID 33961781]; H1-4 (BioGRID) [PMID 33961781]; H1-5 (BioGRID) [PMID 33961781]; H1-6 (BioGRID) [PMID 33961781]; H1-8 (BioGRID) [PMID 33961781]; H2AB2 (BioGRID) [PMID 33961781]; H2AB3 (BioGRID) [PMID 33961781]; H2AC11 (BioGRID) [PMID 33961781].
RPL3 interacts with H2AC13 (BioGRID) [PMID 33961781]; H2AC15 (BioGRID) [PMID 33961781]; H2AC16 (BioGRID) [PMID 33961781]; H2AC17 (BioGRID) [PMID 33961781]; H2AC20 (BioGRID) [PMID 33961781]; H2AC21 (BioGRID) [PMID 33961781]; H2AC4 (BioGRID) [PMID 33961781]; H2AC8 (BioGRID) [PMID 33961781]; H3C1 (IntAct/BioGRID) [PMID 29568061]; H3C10 (IntAct/BioGRID) [PMID 29568061]; H3C11 (IntAct/BioGRID) [PMID 29568061]; H3C12 (IntAct/BioGRID) [PMID 29568061]; H3C2 (IntAct/BioGRID) [PMID 29568061]; H3C3 (IntAct/BioGRID) [PMID 29568061]; H3C4 (IntAct/BioGRID) [PMID 29568061]; H3C6 (IntAct/BioGRID) [PMID 29568061]; H3C7 (IntAct/BioGRID) [PMID 29568061]; H3C8 (IntAct/BioGRID) [PMID 29568061]; H4C1 (BioGRID) [PMID 30804502]; H4C11 (BioGRID) [PMID 30804502]; H4C12 (BioGRID) [PMID 30804502]; H4C13 (BioGRID) [PMID 30804502]; H4C14 (BioGRID) [PMID 30804502]; H4C15 (BioGRID) [PMID 30804502]; H4C16 (BioGRID) [PMID 30804502].
RPL3 interacts with H4C2 (BioGRID) [PMID 30804502]; H4C3 (BioGRID) [PMID 30804502]; H4C4 (BioGRID) [PMID 30804502]; H4C5 (BioGRID) [PMID 30804502]; H4C6 (BioGRID) [PMID 30804502]; H4C8 (BioGRID) [PMID 30804502]; H4C9 (BioGRID) [PMID 30804502]; HDAC2 (BioGRID) [PMID 30737378]; HDAC5 (BioGRID) [PMID 21081666]; HDAC6 (BioGRID) [PMID 26643866, 35676659]; HECTD3 (BioGRID) [PMID 33961781]; HERC5 (BioGRID) [PMID 33961781]; HEXIM1 (BioGRID) [PMID 29845934]; HJURP (BioGRID) [PMID 33961781]; HLA-B (IntAct) [PMID 17353931]; HMGB1 (IntAct/BioGRID) [PMID 29721183]; HMGB2 (BioGRID) [PMID 35271311]; HNRNPU (IntAct/BioGRID) [PMID 26496610]; HP1BP3 (BioGRID) [PMID 33961781]; HRAS (IntAct) [PMID 34591642]; HSF1 (BioGRID) [PMID 36339263]; HSP90AA1 (BioGRID) [PMID 22939629]; HSP90AB1 (BioGRID) [PMID 22939629]; HSPA1L (BioGRID) [PMID 22939629]; HSPA5 (IntAct/BioGRID) [PMID 30021884, 36042349].
RPL3 interacts with HSPA8 (BioGRID) [PMID 27684187]; HUWE1 (BioGRID) [PMID 25147182]; IFI16 (BioGRID) [PMID 31665637]; IFIT5 (BioGRID) [PMID 33961781]; IGFBP4 (BioGRID) [PMID 27684187]; IKBKE (IntAct) [PMID 17353931]; IL17B (BioGRID) [PMID 33961781]; ILF3 (BioGRID) [PMID 22751105, 22939629, 33961781, 35271311]; INO80B (BioGRID) [PMID 28561026]; INS (BioGRID) [PMID 32457219]; IQGAP1 (BioGRID) [PMID 27684187]; ISG15 (BioGRID) [PMID 34599178]; ISG20L2 (BioGRID) [PMID 33961781]; ITFG1 (BioGRID) [PMID 25437307]; JUN (IntAct) [PMID 25609649]; KBTBD4 (BioGRID) [PMID 33417871]; KDF1 (BioGRID) [PMID 32239614]; KDM4C (BioGRID) [PMID 33558705]; KIF14 (BioGRID) [PMID 31586073]; KIF20A (BioGRID) [PMID 31586073]; KIF23 (BioGRID) [PMID 31586073]; KIN (BioGRID) [PMID 24140279]; KMT2A (BioGRID) [PMID 33961781]; KNOP1 (IntAct/BioGRID) [PMID 28514442, 33961781]; KRAS (BioGRID) [PMID 27684187].
RPL3 interacts with KRI1 (BioGRID) [PMID 33961781]; KRR1 (BioGRID) [PMID 33961781]; L1TD1 (IntAct) [PMID 25702638]; LARP7 (BioGRID) [PMID 29845934, 33961781]; LGALS9 (BioGRID) [PMID 31995728]; LIN28A (IntAct/BioGRID) [PMID 33961781, 34816099]; LIN28B (BioGRID) [PMID 33961781]; LLPH (BioGRID) [PMID 33961781]; LOXL2 (BioGRID) [PMID 31409639]; LRRC59 (BioGRID) [PMID 32788342]; LRRK2 (IntAct) [PMID 24725412, 31046837]; LYAR (IntAct/BioGRID) [PMID 17353931, 33961781]; MACROH2A1 (BioGRID) [PMID 33961781]; MACROH2A2 (IntAct/BioGRID) [PMID 28514442]; MAGEB10 (IntAct/BioGRID) [PMID 28514442, 33961781]; MAGEB2 (IntAct/BioGRID) [PMID 17353931, 33961781]; MAGOH (IntAct/BioGRID) [PMID 23084401]; MAK16 (IntAct/BioGRID) [PMID 28514442, 33961781]; MAP1LC3A (IntAct) [PMID 20562859]; MAP2K3 (BioGRID) [PMID 27684187]; MAP3K1 (IntAct) [PMID 14743216]; MAP3K14 (IntAct/BioGRID) [PMID 14743216, 31980649]; MAP7D1 (BioGRID) [PMID 33961781]; MAPT (IntAct) [PMID 26269332]; MATN2 (BioGRID) [PMID 27684187].
RPL3 interacts with MATR3 (BioGRID) [PMID 29511296]; MCM2 (BioGRID) [PMID 25963833]; MECP2 (IntAct/BioGRID) [PMID 28514442]; MEN1 (BioGRID) [PMID 35850772]; MEPCE (BioGRID) [PMID 29845934]; METAP2 (BioGRID) [PMID 35271311]; METTL14 (IntAct/BioGRID) [PMID 29507755]; METTL18 (BioGRID) [PMID 23349634, 33961781]; MEX3C (IntAct) [PMID 22863774]; MICALL2 (BioGRID) [PMID 36307841]; MKRN1 (BioGRID) [PMID 31640799, 32460013]; MPHOSPH10 (BioGRID) [PMID 33961781]; MRPL1 (BioGRID) [PMID 33961781]; MRPL13 (BioGRID) [PMID 33961781]; MRPL16 (BioGRID) [PMID 33961781]; MRPL18 (BioGRID) [PMID 33961781]; MRPL28 (BioGRID) [PMID 33961781]; MRPL32 (BioGRID) [PMID 33961781]; MRPL46 (BioGRID) [PMID 33961781]; MRPL51 (BioGRID) [PMID 33961781]; MRPL52 (BioGRID) [PMID 33961781]; MRPL58 (BioGRID) [PMID 22939629]; MRPS14 (BioGRID) [PMID 33961781]; MRPS17 (BioGRID) [PMID 33961781]; MRPS18A (BioGRID) [PMID 33961781].
RPL3 interacts with MRPS18C (BioGRID) [PMID 33961781]; MRPS26 (BioGRID) [PMID 33961781]; MRPS35 (BioGRID) [PMID 33961781]; MRPS7 (BioGRID) [PMID 33961781]; MRPS9 (BioGRID) [PMID 33961781]; MRS2 (BioGRID) [PMID 33961781]; MTDH (IntAct/BioGRID) [PMID 34591612]; MTF1 (BioGRID) [PMID 28416769]; MTNR1A (BioGRID) [PMID 26514267]; MYBBP1A (BioGRID) [PMID 33961781]; MYC (BioGRID) [PMID 29467282, 35013218, 36424410]; MYCN (BioGRID) [PMID 35013218]; NAA40 (BioGRID) [PMID 33916271]; NAT10 (BioGRID) [PMID 33961781]; NBR1 (BioGRID) [PMID 33545068]; NCAPH (BioGRID) [PMID 35271311]; NCBP2 (IntAct) [PMID 32960270]; NCL (BioGRID) [PMID 22939629, 26344197, 27049334, 33961781]; NDN (BioGRID) [PMID 32529326]; NDRG1 (IntAct/BioGRID/HPRD) [PMID 17220478]; NEDD1 (BioGRID) [PMID 23443559]; NEIL1 (BioGRID) [PMID 33961781]; NEK4 (IntAct/BioGRID) [PMID 25798074]; NENF (BioGRID) [PMID 22939629]; NEPRO (BioGRID) [PMID 33961781].
RPL3 interacts with NF2 (BioGRID) [PMID 26549023]; NFX1 (BioGRID) [PMID 17267499, 31059266]; NGDN (BioGRID) [PMID 33961781]; NIFK (BioGRID) [PMID 33961781]; NIP7 (BioGRID) [PMID 33961781]; NKRF (BioGRID) [PMID 33961781]; NLE1 (BioGRID) [PMID 37689310]; NLRP7 (BioGRID) [PMID 33838681]; NMNAT1 (BioGRID) [PMID 33961781]; NOC2L (BioGRID) [PMID 33961781]; NOC3L (BioGRID) [PMID 33961781]; NOL10 (BioGRID) [PMID 33961781]; NOL8 (BioGRID) [PMID 33961781]; NOM1 (IntAct/BioGRID) [PMID 21576267, 33961781]; NOP10 (BioGRID) [PMID 33961781]; NOP16 (BioGRID) [PMID 33961781]; NOP2 (BioGRID) [PMID 33961781]; NOP53 (IntAct/BioGRID) [PMID 28514442, 33961781]; NOP56 (IntAct/BioGRID) [PMID 12777385, 26496610]; NPM1 (IntAct/BioGRID) [PMID 26186194, 26496610, 28514442, 33961781]; NPM3 (BioGRID) [PMID 33961781]; NR2C2 (BioGRID) [PMID 30463901]; NSA2 (BioGRID) [PMID 33961781]; NSD2 (BioGRID) [PMID 33961781]; NTRK1 (BioGRID) [PMID 25921289].
RPL3 interacts with NUDCD2 (BioGRID) [PMID 32665550]; NUMB (IntAct/BioGRID) [PMID 21988832]; NUP42 (BioGRID) [PMID 33961781]; NUP43 (BioGRID) [PMID 37689310]; NVL (BioGRID) [PMID 33961781]; NXF1 (IntAct) [PMID 18596238]; OASL (BioGRID) [PMID 33961781]; OBSL1 (BioGRID) [PMID 24711643]; OGT (BioGRID) [PMID 32994395]; OTUB2 (BioGRID) [PMID 30662561]; PA2G4 (IntAct) [PMID 33479117]; PABPC1 (BioGRID) [PMID 26344197]; PABPC4L (BioGRID) [PMID 33961781]; PAFAH1B1 (BioGRID) [PMID 37689310]; PAGE4 (BioGRID) [PMID 32698014]; PAK1IP1 (BioGRID) [PMID 33961781]; PAK4 (IntAct) [PMID 29100370]; PAN2 (BioGRID) [PMID 23398456]; PANX1 (BioGRID) [PMID 34079125]; PARP1 (BioGRID) [PMID 34079125]; PBRM1 (BioGRID) [PMID 33961781]; PCBP1 (BioGRID) [PMID 27684187]; PCDH7 (BioGRID) [PMID 36762613]; PDCD11 (BioGRID) [PMID 33961781]; PDHA1 (BioGRID) [PMID 34079125].
RPL3 interacts with PDZD8 (BioGRID) [PMID 35271311]; PELP1 (BioGRID) [PMID 33961781]; PEX3 (BioGRID) [PMID 34079125]; PGR (IntAct) [PMID 33846359]; PHB1 (BioGRID) [PMID 27025967]; PHLPP1 (BioGRID) [PMID 33397691]; PHLPP2 (IntAct/BioGRID) [PMID 28330616]; PIAS1 (BioGRID) [PMID 34537242]; PIH1D1 (BioGRID) [PMID 28515276]; PINX1 (BioGRID) [PMID 33961781]; PLEKHO1 (IntAct/BioGRID) [PMID 28514442]; PLK1 (BioGRID) [PMID 25659891]; PNMA8A (BioGRID) [PMID 33961781]; POC5 (IntAct) [PMID 35709258]; POLR1E (BioGRID) [PMID 34079125]; POLR1G (BioGRID) [PMID 34079125]; POP1 (BioGRID) [PMID 33961781]; PPAN (IntAct/BioGRID) [PMID 28514442, 33961781]; PPIE (BioGRID) [PMID 27684187]; PPP1CC (IntAct/BioGRID) [PMID 28330616, 30344098]; PPP6C (BioGRID) [PMID 27684187]; PPT2 (BioGRID) [PMID 22939629]; PRC1 (BioGRID) [PMID 31586073]; PRDM15 (BioGRID) [PMID 33961781]; PRKAB1 (IntAct) [PMID 17353931].
RPL3 interacts with PRKN (BioGRID) [PMID 32929329, 35256949, 35509820]; PRKRA (BioGRID) [PMID 33961781]; PRMT1 (BioGRID) [PMID 34728620]; PRP4K (BioGRID) [PMID 33961781]; PRPF8 (BioGRID) [PMID 28515276]; PRR11 (IntAct/BioGRID) [PMID 26186194, 28514442, 33961781]; PSPC1 (BioGRID) [PMID 35271311]; PSTPIP1 (IntAct/BioGRID) [PMID 17353931]; PTPN14 (IntAct) [PMID 22898364]; PTPN21 (BioGRID) [PMID 28675297]; PUM3 (IntAct/BioGRID) [PMID 28514442, 33961781]; PURA (BioGRID) [PMID 33961781]; PURB (BioGRID) [PMID 33961781]; PXN (BIND) [PMID 15163412]; RAB35 (BioGRID) [PMID 34079125]; RAB5A (IntAct/BioGRID) [PMID 31980649]; RAC1 (BioGRID) [PMID 19961560]; RACK1 (IntAct/BioGRID) [PMID 25901680, 29143818, 35271311]; RAI1 (BioGRID) [PMID 33961781]; RARA (BioGRID) [PMID 26186194, 26496610, 28514442, 33961781]; RB1CC1 (BioGRID) [PMID 34226595]; RBBP7 (BioGRID) [PMID 37689310]; RBFOX2 (BioGRID) [PMID 34133714]; RBM19 (BioGRID) [PMID 33961781]; RBM28 (BioGRID) [PMID 33961781].
RPL3 interacts with RBM34 (IntAct/BioGRID) [PMID 28514442, 33961781]; RBM39 (BioGRID) [PMID 28302793, 35271311]; RBM42 (BioGRID) [PMID 35271311]; RBM4B (IntAct/BioGRID) [PMID 26186194, 28514442]; RBM5 (BioGRID) [PMID 33961781]; RBM8A (BioGRID) [PMID 35271311]; RBX1 (BioGRID) [PMID 30349055]; RC3H1 (BioGRID) [PMID 30209976]; RC3H2 (BioGRID) [PMID 30209976]; RCHY1 (BioGRID) [PMID 34091597]; RECQL4 (BioGRID) [PMID 29229926, 34921745]; REPIN1 (BioGRID) [PMID 33961781]; REST (BioGRID) [PMID 27976729]; REXO4 (BioGRID) [PMID 33961781]; RHOB (BioGRID) [PMID 34079125]; RIOK1 (BioGRID) [PMID 21081503]; RIOX1 (BioGRID) [PMID 33961781]; RIOX2 (BioGRID) [PMID 33961781]; RMND5A (BioGRID) [PMID 29911972]; RNF113A (BioGRID) [PMID 35819319]; RNF151 (BioGRID) [PMID 33961781]; RNF2 (BioGRID) [PMID 24457600]; RNF4 (BioGRID) [PMID 29180619]; RNPS1 (BioGRID) [PMID 26344197]; RPF1 (BioGRID) [PMID 33961781].
RPL3 interacts with RPF2 (BioGRID) [PMID 33961781]; RPL10 (IntAct/BioGRID) [PMID 22939629, 26344197, 26496610, 33961781]; RPL10A (IntAct/BioGRID) [PMID 22939629, 25901680, 26344197, 29143818, 33961781]; RPL10L (IntAct/BioGRID) [PMID 22939629, 25901680, 26344197, 29143818, 33479117]; RPL11 (IntAct/BioGRID) [PMID 22939629, 25901680, 26344197, 29143818, 33479117, 33961781 and 1 more]; RPL12 (BioGRID) [PMID 22939629, 26344197]; RPL13 (IntAct/BioGRID) [PMID 25901680, 26344197, 29143818, 33479117, 33961781]; RPL13A (IntAct/BioGRID) [PMID 25901680, 26344197, 29143818, 33479117, 33961781]; RPL14 (IntAct/BioGRID) [PMID 22939629, 25901680, 26186194, 26344197, 29143818, 33479117 and 1 more]; RPL15 (IntAct/BioGRID) [PMID 22863883, 22939629, 25901680, 26344197, 29143818, 33479117 and 1 more]; RPL17 (IntAct/BioGRID) [PMID 22939629, 25901680, 26344197, 29143818, 33479117, 33961781]; RPL18 (IntAct/BioGRID) [PMID 22939629, 25901680, 26344197, 28514442, 29143818, 33479117 and 1 more]; RPL18A (IntAct/BioGRID) [PMID 22939629, 25901680, 26344197, 28514442, 29143818, 33479117 and 1 more]; RPL19 (IntAct/BioGRID) [PMID 22939629, 25901680, 26344197, 29143818, 33479117, 35271311]; RPL21 (IntAct/BioGRID) [PMID 22939629, 25901680, 26344197, 29143818, 33479117]; RPL22 (IntAct/BioGRID) [PMID 25901680, 26344197, 29143818, 33479117]; RPL23 (IntAct/BioGRID) [PMID 22939629, 25901680, 26344197, 29143818]; RPL23A (IntAct/BioGRID) [PMID 22939629, 25901680, 26344197, 29143818, 33479117, 33961781]; RPL23AP32 (BioGRID) [PMID 33961781]; RPL24 (IntAct/BioGRID) [PMID 25901680, 26344197, 29143818, 33479117]; RPL26 (IntAct/BioGRID) [PMID 25901680, 26344197, 29143818, 33479117, 33961781]; RPL26L1 (BioGRID) [PMID 26344197, 33961781]; RPL27 (IntAct/BioGRID) [PMID 25901680, 26344197, 29143818, 33479117]; RPL27A (IntAct/BioGRID) [PMID 22939629, 25901680, 26344197, 29143818, 33479117]; RPL28 (IntAct/BioGRID) [PMID 25901680, 26344197, 28514442, 29143818, 33479117, 33961781].